Organism: Mus musculus
Source: Gene Ontology annotations
Aspect: biological process
Evidence codes: IDA direct assay; IEA electronic annotation; IMP mutant phenotype; ISO sequence orthology

Genes annotated directly (9):
- Rela (Rela proto-oncogene, NFKB subunit): involved in, IEA; ISO
- Nod2 (nucleotide-binding oligomerization domain containing 2): acts upstream of or within, IMP PMID:16949315
- Defb25 (defensin beta 25): involved in, ISO
- Ripk2 (receptor (TNFRSF)-interacting serine-threonine kinase 2): acts upstream of or within, IMP (occurs in macrophage) PMID:11894098
- Trem2 (triggering receptor expressed on myeloid cells 2): involved in, IDA PMID:12847223
- Nlrp3 (NLR family, pyrin domain containing 3): involved in, IMP PMID:27374331
- Tlr2 (toll-like receptor 2): acts upstream of or within, IMP PMID:16949315
- Camp (cathelicidin antimicrobial peptide): involved in, IEA
- Irf5 (interferon regulatory factor 5): involved in, IEA; ISO

GO term: cellular response to peptidoglycan
Any process that results in a change in state or activity of a cell (in terms of movement, secretion, enzyme production, gene expression, etc.) as a result of a peptidoglycan stimulus. Peptidoglycan is a bacterial cell wall macromolecule.
Identifier: GO:0071224
Parent terms: is a response to peptidoglycan; is a cellular response to molecule of bacterial origin; is a cellular response to nitrogen compound; is a cellular response to oxygen-containing compound
